Organism: Homo sapiens
Source: Enrichr library Rare Diseases GeneRIF ARCHS4 Predictions
Set type: genes associated with a disease
Resource: https://www.ncbi.nlm.nih.gov/gene/about-generif

Genes (200):
A2M, AC013264.1, ACTR2, ADAR, ADCY7, AHNAK, AKAP13, AKNA, ANKRD44, AOAH, AP000769.1, APAF1, APOL6, ARAP1, ARAP2, ARHGAP25, ARHGAP26, ARHGAP30, ARHGAP45, ARHGEF6, ATP11B, BACH1, BIRC6, BLTP1, BNIP3L,
BTN3A1, BTN3A3, CCDC88C, CDC42SE1, CFLAR, CHST15, CPPED1, CR1, CREBRF, CTB-133G6.1, CTSS, CYBB, CYLD, CYTH1, DCAF12, DDX17, DDX60L, DENND3, DOCK10, DOCK11, DOCK2, DOCK8, E2F3P1, EPB41, ERAP1,
ERBIN, ETS1, FBXO7, FGL2, FYB1, GBP2, GIMAP8, GK, GPCPD1, GVINP1, HCLS1, HECA, HERC1, HIPK3, HIVEP2, HLA-E, IGF2R, IKZF1, IL17RA, IL6R, IL7R, INPP4A, IQGAP1, ITGAL, ITPR2,
ITSN2, JAK1, JAML, KAT2B, KAT6A, KDM2A, KDM7A, KHNYN, KIAA0040, KLF13, LCP1, LNPEP, LRRK2, LYN, LYST, MACF1, MAML2, MAP3K1, MAP3K2, MAP3K3, MARCHF8, MARF1, MBNL1, MBNL3, MCL1,
MCTP2, MEGF9, MGAT4A, MKRN1, MLLT6, MNDA, MPEG1, MXD1, MYCBP2, NAMPT, NCF2, NCKAP1L, NCOA4, NIBAN1, NIN, NLRC5, NLRP1, NOTCH2, OGFRL1, OGT, PARP14, PARP8, PCNX1, PICALM, PIK3CD,
PIK3CG, PLXNC1, PREX1, PRKCH, PSD4, PTPRC, PTPRJ, RASA3, RASSF2, RASSF5, RBL2, RBM33, RESF1, RIOK3, RIPOR2, RNF149, RNF169, RNF213, RP11-488L18.4, SAMD9, SAMHD1, SF3B1, SLC12A6, SLC25A37, SLFN5,
SMAP2, SMCHD1, SMG1, SMG1P1, SNRK, SORL1, SOS2, SP1, SPG11, SSH2, STAT5B, STAT6, STEAP4, STK38, STK4, SUN2, SYNE2, TAGAP, TCP11L2, TENT5C, TEP1, TGFBR2, TGOLN2, TLN1, TLR1,
TLR4, TLR6, TLR8, TMEM14EP, TMEM154, TMEM63A, TRANK1, TRAPPC10, TRIM22, TRIP12, TUT7, TXNIP, UBR2, USP15, USP24, USP34, UTRN, VNN2, VPS13C, VPS13D, WDFY3, WDR26, WIPF1, WNK1, XRN1

Set: Coffin-Lowry syndrome
